Transcription factor: KLF6 (KLF transcription factor 6)
Species: Homo sapiens
Database: ChEA3 tissue library, breast
Content: genes co-expressed with the factor in samples of this tissue

Co-expressed genes (300):
CXCL2, PNRC1, PELI1, RGCC, DUSP1, ATF3, PPP1R15A, ZFP36, JMJD1C, SGK1, EMP1, PRDM1, NFKBIZ, DUSP10, ETS2, NDEL1, JUN, RGS2, GADD45B, BIRC3, GPR183, RASA2, ANGPT2, MAP3K8, EGR2,
WTAP, NFKB1, TIPARP, ITPRIP, GABARAPL1, PPTC7, RHOJ, CREB5, GEM, ZFP36L2, TAGAP, CYLD, HIVEP2, ADRB2, EGR1, CD83, KLF9, ZFP36L1, TNFAIP3, CCL4, TRIB1, SLC2A3, KLF2, NR4A2, FOSB,
KLF7, FAS, GADD45A, FOS, CREBRF, PXDC1, CD93, FOXO1, TNF, CXCR4, NCOA7, MYADM, CBLB, JUNB, PTPRE, BTG1, SELE, EDNRB, USP53, ABI1, PLXDC2, RPGR, GNG2, ETS1, FLT1,
SIK1, PDK4, CXCL3, TRAV26-1, PLK3, JAZF1, ZEB1, KCTD12, MCL1, SNRK, PDE4B, CSRNP1, CH507-42P11.8, PPP3CC, FOSL2, TGFBR3, FYN, IL6R, KMT2E, TGFB1, SAT1, ARID5B, NFIL3, STK17B, ADGRL4,
IFI16, ANXA1, ELK3, DUSP5, ZC3H12A, DCP1A, RGS1, GBP2, KLF4, ALOX5AP, ACOD1, LRRFIP1, STX12, RPL17P37, CCSER2, KDM6B, SOX7, IFNAR2, MTCO1P17, UBE2D1, IGKV1OR2-6, IGHV3-62, MDFIC, VAMP2, PER1,
LRRC8C, ITGA1, AKAP12, N4BP1, PRKX, RNF19B, IGHV3OR16-8, KLF10, TUT4, CTD-2561J22.1, PTGES3P1, SPRY1, THBD, SAMD5, EVI2B, EID3, PLEKHG1, EVA1C, SWAP70, CTD-3187F8.6, RP1-107N3.2, STK17A, OR4C46, MAPKBP1, TCF4,
KLHL2, RP3-347M6.3, IL23A, WEE1, RP4-724P12.1, LTO1, BMX, RP13-228J13.8, TMEM74, ITPKC, CD3E, NR3C1, STAT4, S1PR1, STAT5A, RP11-231N9.1, KCNG3, SRGN, AC010132.11, SOD2, LCP2, ARHGEF3, TNFAIP8, SH3GLB1, FCGR1CP,
LRRFIP2, SPSB1, PGAM1P3, LINGO2, RP1-6P5.2, HPSE2, AC092570.1, RETREG3, ZFAND5, EEF1A1P42, SIK3, CCL2, EGFLAM, THEMIS, AMPD3, MYO1E, AKAP13, IL6, AC023128.2, RPS15AP16, RGL1, RP11-616L12.4, ADAMTS9, ELL2, RP11-7F17.1,
DNAAF9, IFFO2, CD69, MEF2D, LBH, CRTAM, APOLD1, TICAM1, P2RY8, MT1M, CTD-2165H16.3, RP11-504P24.5, SUSD6, TSPYL2, B3GNT5, NAV2, STAT5B, FILIP1L, ZNF655, SAMSN1, SH2D2A, RP11-304F15.5, PLAGL1, CCL3, PTPRC,
RPL5P34, SPARCL1, RORA, RELB, KLF13, HLA-DQA2, SCN7A, ARHGAP26, ARRDC3, RP13-824C8.2, NAP1L5, IFNGR1, BCL6, EHD4, OSBPL1A, PIK3CD, SOCS3, USP8P1, LHFPL6, KCNQ1, CSGALNACT2, KLHL29, ARHGAP31, ICAM1, HBEGF,
RAPGEF2, OPTN, TIGIT, PLD2, CREM, CCR8, ITGAL, RPS3AP40, MYC, ACVRL1, TNFRSF1B, KDR, FAM13C, JAM2, AC092664.1, NIBAN1, HCLS1, BTF3P13, EZH1, TRAV13-2, DENND5A, ELMO1, IL36R, LHFPL2, HLA-B,
RP3-334F4.2, PMAIP1, AC005559.3, GPATCH8, BHLHE22, IL12RB1, CALD1, EEF1A1P3, CYTIP, BMAL1, RTN4, SERPING1, GPR174, GGNBP2, INPP1, NTNG2, HNRNPA3P8, NANOGP4, CEBPD, SP100, RASSF2, C11orf96, RBMS1P1, RP11-1074O12.1, SOX14
